# CMP-N-acetylneuraminate transmembrane transporter activity

Organism: Rattus norvegicus
Source: Gene Ontology annotations
Aspect: molecular function
Evidence codes: IBA biological aspect of ancestor; IEA electronic annotation; ISO sequence orthology

Enables the transfer of a CMP-N-acetylneuraminate from one side of a membrane to the other.

Genes annotated directly (1):
- Slc35a1 (solute carrier family 35 member A1): enables, IBA; IEA; ISO

Identifier: GO:0005456
Parent terms: is a pyrimidine nucleotide-sugar transmembrane transporter activity
